# ZNF878 (zinc finger protein 878)

Organism: Homo sapiens
Source: ChEA3 tissue library, osteoblast
Content: genes co-expressed with the factor in samples of this tissue

Co-expressed genes (300):
COL5A3 OLFM2 JADE3 SLC27A4 RP11-529K1.3 PIGW CAP1 PALD1 LRRC59 OGFOD1 SLC38A12 DDX21 ABCE1 SNX12 GAREM2 URB2 STK32B SLC25A15 SLC18A2 USP13 CREB3L1 MSN PKP1 GNL3LP1 CD93
PUM3 KPNA1 SNX25P1 RP11-73M18.2 KPNA3 AGK CAB39L GNPNAT1 WDR1 ILK RPSAP70 SRPRB TPM4 ACTR3 RP11-343C2.11 EN1 BEND3 ISG20L2 ABC13-47488600E17.1 ARPC4 PREB ARCN1 SNTG2 GSPT1 ARPC2
RDH8 PPM1AP1 ABCF2 ZNF416 ALG8 PSME3 HGH1 MAMLD1 AC112497.1 LARS2 GORASP2 PSMD5 PWP1 TRPC3 ANXA6 CCNJ STRAP E2F3 MAPRE1 RSU1 RNGTT NOL10 CS BNIP3P17 ELOVL1
YWHAH ALDH1A3 PDCD11 DOLPP1 FCF1P2 ZBTB9 PPP1R8 GEMIN5 C22orf42 ZC3HC1 NCOA5 ZNF469 RINT1 DDX1 API5 PRPS1P2 ZSCAN12P1 DSP SLC35A4 BZW2 PCSK1 MCTS2 WDR4 PPP3R1 SRP72
CCNYL1 BAIAP2 JAG1 FAM228A H1-9P DNAJC11 GJD4 CCNJL CHST10 HARBI1 UBASH3B TAGLN YARS1 NKRF TEX261 NPAS4 DLAT TMEM109 ARPC5 TMED6 POLR3D RNF4 DDX31 FARSB NAA15
GTF3C2 PLBD1 NECTIN1 KDELR2 ELN BX842568.2 C1orf74 ABRAXAS2 SLC25A13 ACTR2 SOAT1 AC006449.1 AC006449.2 RP11-178C3.1 KRT8P14 CALM1 PJA1 OSBPL11 CTD-2367A17.1 SEZ6L RRAGA RP1-149A16.16 IL33R HNRNPCP1 COX10
PPFIA2 YRDC OSTF1 ZNF833P GFM1 GSPT2 LASP1 SDAD1 PLS3 IPO4 SCFD2 TOMM40L HEATR3 ZBTB42 KIT SHQ1 FOXC2 RPS9P1 RHOC WBP1LP2 SSC4D ZNF443 RP11-383G6.4 CSRP1 NDUFS2
NUDT10 RP11-12A20.4 EDA POP1 ERCC2 MTMR6 KCNQ5 SLC35A2 RP11-397D21.1 PDE3A RP11-989E6.13 PLEKHB2 ANK1 SRSF9P1 PDSS1 SNAPC2 DARS2 TSLIG3A PSMD1 CFAP184 ATP2B2 ARSJ ASIC1 NOTCH3 WDR77
BZW1P2 NOL6 PTCHD3P1 MAPKAPK2 MYL9 AC006116.27 PGM2 VPS4A MSTO1 XYLT1 RTL8B NAF1 EEF2KMT TAFA5 AKAP1 SPDYE17 RTL3 EIF4G1 AKAP12 SNAI2 MTMR2 CENPBD1P RUNX3 TLCD3A PRKAR2A
OSBPL6 MED1 HTR7 MAGED2 SH3PXD2B HARS1 CHUK ACTR1A CBL ZNF823 LIMD1 RIOX2 NRAS AIMP2 MCM6 TLN1 DOP1B NRBP1 HEYL CCIN UGDH ZBED4 TOMM70 AAR2 FBXO4
VASP GRB2 POLR3B AP4B1 AXIN2 CAPZA1 MAP2K3 B3GLCT AL022067.1 AMD1 CCNE1 GOLT1B PPRC1 ELAC1 LINC02693 FCRLA CEP41 TSLP RIPK4 SRM POLR3H YWHAB PLP2 NDE1 DYNC1LI1
KDM8 PPP1R18 FH SLC1A4 XK PCYT1A ATP5MF-PTCD1 UTP20 DPP3 UBE3C CYGB RP13-15M17.1 CTNND2 ZNF92 EARS2 VCP LIPI PMM2 TET1P1 DHX9 FAM222A KBTBD8 OBI1 RNF182 HSPA8P4
